Organism: Homo sapiens
Source: Orphanet rare diseases and associated genes

Associated genes (4):
- GATA6 (GATA binding protein 6): disease-causing germline mutation(s), PMID:20581743
- GATA4 (GATA binding protein 4): disease-causing germline mutation(s), PMID:18672102 PMID:17643447
- CRELD1 (CRELD disulfide isomerase 1): major susceptibility factor, PMID:12632326 PMID:15096951
- NR2F2 (nuclear receptor subfamily 2 group F member 2): major susceptibility factor, PMID:24702954

Disease: Complete atrioventricular septal defect with ventricular hypoplasia
Identifier: ORPHA:99067
Parent terms: is a Complete atrioventricular septal defect
